Set: Early Hepatocellular Carcinoma
Species: Homo sapiens
Database: Enrichr library DisGeNET
Set type: genes associated with a disease
Resource: https://www.disgenet.org

Genes (11):
IGF1, GPC3, BASP1, MIR34A, PTPN11, CCNA2, HSPA4, MMP1, HYCC1, BSG, SRD5A2
